Set: Stroke
Species: Homo sapiens
Database: Harmonizome dataset CTD Gene-Disease Associations
Description: An artery disease that is characterized by dysfunction of the blood vessels supplying the brain. (Human Disease Ontology, DOID_6713)
Link: http://ctdbase.org/detail.go?type=disease&acc=MESH:D020521
Set type: disease
Association: gene-disease associations by manual literature curation
Measurement: association by literature curation

Genes (1186):
ITGAV, ITGA2B, PLA2G7, SERPINB6, ITGB3, IL1B, SOD1, CXCR3, TNF, HDAC9, EDN1, PLAU, PLAT, ACE, PAOX, SMOX, NOS2, HTR4, LPA, ICAM1, APOA1, VKORC1, PTGS2, PRKAA2, MTHFR,
F2, TGFB1, ALB, UCP2, IRF1, IL6, IL1RN, F5, PDE4D, CASP3, CCL2, CAT, VEGFA, AGT, BAX, FOS, MAPK3, SOD2, MAPK1, VCAM1, NOS3, MMP9, BCL2, TP53, RELA,
CRP, MAPK8, AKT1, SERPINE1, REN, MMP2, HMOX1, ABCB1, JUN, CXCL8, BDNF, NFKBIA, GSK3B, APP, COL1A1, LHB, CYP3A4, NPPA, CCL3, IFNG, IL10, EGR1, CASP9, MYC, CYCS,
PRL, FAS, SELP, IGF1, DDIT3, CDKN1B, NR3C1, CYBA, CASP8, NFKB1, NPPB, IL2, LEP, STAR, SPP1, TIMP1, PDGFB, CREB1, ACTA2, F3, THBS1, IL4, PPARGC1A, IGF1R, PARP1,
CDKN1A, GFAP, CCL5, CLU, FGF2, SLC22A2, CTNNB1, MPO, DUSP1, MAPK14, HSPA1A, PPARG, CXCL10, COL3A1, CCND1, APOE, IL1A, PDGFRB, HSPA5, NCF1, FOXO1, CYP1A2, TFRC, KDR, RB1,
CAV1, F2R, STAT3, EGFR, PDGFA, FASLG, NOS1, CXCL1, CEBPB, CXCL2, ATF3, PECAM1, PRKCB, LDLR, PPARA, TNFRSF11B, PCNA, CALCA, GCLC, C3, FASN, FSHB, NFE2L2, INS, MMP3,
OXT, POMC, BCL2L1, NR3C2, TLR4, VIM, EIF4EBP1, CYP2D6, SNCA, FN1, CYP2E1, HGF, TNFSF10, CYP2C9, MMP1, GH1, BGLAP, HSP90AA1, BAD, IGF2, NCF2, ABCC4, MAOA, F7, NR4A1,
MYH7, CASP7, IGFBP3, SGK1, HIF1A, HSD11B1, PRKCA, IGFBP1, TNFSF11, HSPB1, MAP2K1, GSR, MKI67, CYBB, RAC1, CCN2, FABP4, NQO1, ABCC2, APOB, SLC22A1, PON1, COL1A2, CYP19A1, ABCC3,
CCNA2, CFLAR, SERPINC1, IRS1, DBH, DKK1, SREBF1, ABCB11, CSF2, PF4, MT1A, ADIPOQ, GADD45A, EDNRA, MDM2, MTOR, BIRC3, MMP13, XBP1, GSTP1, ANXA3, TNC, CDH1, CALR, GHR,
PGR, BNIP3, PROS1, RGS2, RUNX2, CCNB1, CASP6, NGF, HDAC1, SLC6A4, PENK, CD44, PTK2, BID, VWF, MAPK9, CD36, PDGFRA, CYP11A1, B2M, STAT1, ARC, HMGCR, DRD2, PRKCD,
CCND3, NFE2L1, GAS6, PLG, SLC2A4, GPX3, CEBPA, BMP4, CALM1, ADRB2, AGTR1, MUC1, CDC42, SELE, CYP1A1, CX3CL1, TH, ABCC1, NPY1R, CXCR4, LPL, ATP5F1B, TNFRSF1A, SRC, CASP2,
MYH6, SERPINB2, MAPT, ATF4, CCNE1, ACTB, GPT, HSPA8, IGFBP2, PTGS1, ITGA5, CD40LG, MAOB, S100A8, CFTR, ESR1, CYP2B6, H2AX, PTEN, KLF4, GAD1, ADRB1, GATA4, FKBP4, RPS6KB1,
ATF2, CHUK, CXCL12, NOX4, BIRC2, CD86, IL12B, DES, HRAS, GAL, CYP3A5, EIF2S1, RAN, KCNH2, NR1I2, INHBA, TAT, CAPN2, EDNRB, NPY, SLC22A7, AQP3, CASP12, BAK1, SIRT1,
SOD3, GPX1, CYP2C8, GATA3, CDK1, SERPINH1, TJP1, SPARC, S100A9, ERN1, TFPI, VDAC1, E2F1, GDF10, CTSB, ARHGDIA, FST, SLC2A1, HMGCS1, FADD, ATP2A2, SCARB1, CD14, GAPDH, GLUL,
IL18, IL5, SDC2, HSF1, TIMP3, ATP1A1, TGFB3, UBB, BIRC5, HSD11B2, HTR2A, EPO, S100A6, ZEB1, POU5F1, GJA1, ANXA2, SQSTM1, CKB, SCD, APEX1, AIFM1, LIF, BECN1, TGFA,
PER1, G0S2, ALDH2, CDC6, MCL1, CCNG1, MGP, OCLN, BCL2L11, EIF5, SLC6A3, ID1, NAMPT, MSMO1, EDN3, RAB31, RPA3, MYB, CYP1B1, ALDH1A1, RYR2, ANGPT2, EIF2AK3, ANXA1, CCL11,
UGCG, INSR, MT2A, HSPD1, OPRM1, TAGLN, FLT1, CASP4, TAC1, DRD1, SPHK1, FOSB, VDR, SOCS3, MYH10, CNR1, FOSL2, AVP, IKBKB, PDK4, EGR2, GNAI2, THBD, COL4A1, CYP17A1,
ENO1, CCND2, GADD45G, IGFBP5, PLAUR, CKS1B, ADAM17, EGF, EEF1A1, PHGDH, KRAS, LCN2, TEK, JUND, SP1, LEPR, CAMK2A, PIK3R1, ITGA2, PPP2CA, JUNB, DCN, GCLM, TGFBR2, TF,
PTGES, MAP1A, AR, CD40, ACACB, LYN, TPI1, PRKCE, STMN1, CTSD, AKR1C3, CD4, ITGB1, CXCL5, FOSL1, YWHAE, VASP, SMAD3, BBC3, WAS, OPRK1, TNFRSF10B, ENC1, ADM, EGR3,
OLR1, WNT5A, KNG1, UGT1A1, CASP1, CA4, XIAP, ADORA2A, MTHFD2, RPSA, AHR, NRIP1, STAT5A, LBP, ITPR1, AGER, SATB1, ALOX5, UBE2C, PDPK1, CFD, BMP7, CDK4, HPGD, MGST1,
CD8A, TRAF6, PTN, F8, RGS4, SST, NFKB2, NEFM, PROC, SLC1A3, SERPINB5, INSIG1, CCT2, IRF9, HSPA1B, BRCA1, TGFB2, SMTN, IDI1, TSC22D1, CAMK4, HMGB1, HSD3B1, DYNLL1, MAP2,
SMAD7, PRKCZ, KLRK1, HERPUD1, MDK, CTSL, NUPR1, SOX9, TNFRSF21, TUBA1A, FDFT1, PPP1R2, PTHLH, KCNN4, CD68, PSMC4, GSTA2, PRDX2, GPNMB, TXN, PLPP3, GNB1, LMCD1, LOX, SERPINB1,
FAM107A, IL33R, GSTM3, G6PC1, CALB1, ACTG2, CREBBP, GDF15, GNAO1, HINT1, SIGMAR1, G6PD, LGALS3, CYP2C19, RBP1, PER2, PMAIP1, HBEGF, BDKRB1, BUB1, MMP12, PMP22, SCNN1A, UCHL1, PSAT1,
MAP2K6, MT-CO1, TIMP2, XDH, STAT6, MAP3K5, GAP43, ENO2, FABP3, CD28, CHRNA4, NOL3, ACO2, PKM, PIM1, BCL3, HOMER1, RUNX1, AKR1C1, NPPC, FGF4, GPX2, TXN2, MAPK10, PHB1,
LTB, RHOA, ARRB1, CDH5, BLNK, CYC1, S100A11, PLOD2, EIF5A, COL6A3, PES1, ACLY, CDC25B, ODC1, IL13, HCK, ADCY7, LRRFIP1, PPP3R1, NFATC3, DUSP6, ADIPOR2, CEACAM1, FABP1, HDAC4,
PPBP, HNF4A, SLC7A11, ACSL1, NCOA1, CCR2, GSN, RASGRP1, BIN1, FCGR2A, GZMA, CIRBP, ALCAM, CRH, IER3, RRM2, DNMT1, ANGPTL4, GSTA1, SLC1A5, TNFRSF1B, HSPA4, ALDOA, RPA2, NLRP3,
ITGAM, KRT8, SRXN1, SYP, ARG2, ABCA1, FCER1G, MKNK2, CACNA2D1, TNK2, RND3, ACTA1, NRP1, LGALS1, ESR2, ALOX5AP, MCM6, NKX2-1, ITGA6, DHRS3, GPC1, INHA, ZFP36, EEF2, COL18A1,
SELL, GBP2, GSTT1, HSP90B1, H19, PCDH7, KCND3, GLRX, SESN1, HOMER2, ERRFI1, MBP, DNAJB1, MMP14, TCF4, PRLR, FGFR1, LITAF, SLC2A3, SLC23A2, RAMP2, SPON1, CRYAB, GPAM, SDC4,
MYL9, TUBB3, NR1I3, HMGCS2, GNAS, PDIA3, SLC22A8, TMPRSS4, FKBP5, SLCO2A1, PXN, PTAFR, PAK1, HPSE, TXNRD1, ADORA3, SPON2, EPHX1, BCL6, IL12A, BMP2, TPM1, FGFR2, ATP6V0C, CAPZB,
CDK2, FOXO3, MGMT, CHEK1, PLA2G2A, MMP7, STC2, NCF4, ADORA1, OLFML3, E2F2, GREB1, ID2, CPT1A, ATM, IGFBP4, GJB2, CBS, CTSH, AQP2, ESRRA, RPS19, TUBA4A, SLC20A1, EP300,
DUSP5, CD8B, MAP1B, GRB10, ELF3, EZR, PTK2B, DDIT4, PDLIM3, ARRB2, NR2F1, CCL20, IL17A, LDHB, SOCS2, IL1R2, TGFBR1, PTH, IRAK1, ITGBL1, GSTO1, DNMT3A, ARG1, NOX1, WARS1,
TCP1, MARCKS, PLA2G4A, LDHA, CAP2, OSBPL1A, PAM, NCOA3, PEBP1, SLC6A9, HNF1A, MTR, CD38, SLC22A3, PRKAA1, LTF, MT3, RAD51, CA2, PIGC, SLC7A5, CYP51A1, ADCY6, SIRT3, PSMB4,
CAMK2B, PTGER2, PTPRC, CXCL9, MCM5, MET, EBP, GEM, PSAP, OGDH, LCK, SERPINF1, SFTPB, TUBB2A, DAG1, NEXN, ABCG2, ID3, KCNK3, ISLR, ADH1A, IL15RA, IL7R, MGLL, SLC25A4,
PFN1, FLOT1, PAK2, ARAF, ANXA5, MFGE8, VIP, CD47, UNG, ACTC1, NR2F2, GADD45B, TLR2, ITGA1, CYP27A1, KLF9, MYL2, ATXN3, MBD1, LDB2, MAP2K2, RAF1, DIABLO, NEFL, ASNS,
KCNA5, CYP24A1, CD151, SLC26A2, TNFRSF11A, NTRK2, CCN1, UGT1A10, PTGER3, TXNIP, CSF3, SPTAN1, LTBR, CD52, HMGB2, ORM1, SELENOP, IL2RA, TSC22D3, AGTR2, DGAT1, CENPA, ACOX1, SCNN1B, EFHD1,
KCNK1, GFRA2, ARHGEF7, FHL2, EGLN3, MMP23B, PKN2, SERTAD4, ATP2B1, FRZB, ETS2, SCNN1G, PPP1CA, EVI2A, MRPS6, DNAJB9, UGT1A8, WNT4, FGA, C1QB, MCM2, NDRG2, SLC10A1, DUSP4, HLA-DRA,
RASGRP2, RPL26, CDC34, FNBP1, RORA, CKM, ALPL, NDRG1, SLC40A1, ACADM, DIO2, GGT1, RASA1, SDS, SERPINA6, DICER1, NT5E, MCM7, RACGAP1, CDH2, HSPE1, MAP1LC3B, GOT1, AREG, CLSTN1,
PGK1, CDKN1C, FOLR1, NRF1, H6PD, CBL, DSC2, SLC7A7, DUSP8, TNNC1, GRIN2B, AOX1, CES1, ITGB2, S100A14, FPR1, AKR1B1, STK11, CCN3, GSK3A, FBLN5, SPSB1, HTR1B, FBN1, SFN,
CHAT, ACP5, AQP1, TK1, SULT1A1, SLC16A1, ERBB2, PBK, F10, TRIB3, CD74, SLC12A2, EIF1, TM4SF1, OAT, F9, OS9, CFL1, CST3, BTG2, ABCB4, ALAD, SLC22A6, STAT5B, ETV5,
KIF22, BCAR3, PTGDS, DGAT2, PSEN1, FZD2, SQLE, CACNA1C, UGT1A6, LIPC, IL1R1, SLC2A2, KCNJ8, PCBP1, TFAM, SLC19A1, ASS1, GRIA1, TIPARP, NTS, BOK, WFDC2, ENDOG, CCL7, NME2,
PDLIM1, PALLD, MIF, ACTN2, PKD1, MFAP2, DEPTOR, COPE, PRKACB, LOXL1, PPP1R10, PTGER4, ADAMTS1, GSTM1, C1S, ADRB3, HDAC2, ADCY2, KCNA3, AGTPBP1, PTP4A3, RPS6, ACAA2, TMPO, ATF6,
PLCG1, ERBB3, COL2A1, TDO2, VCP, OXTR, TPD52, CSRP3, IVNS1ABP, TUBB2B, IL11, NPR2, GIPC1, PPT1, PRTN3, PHLDB1, CD24, PPIF, GRM1, RPS6KA1, TGFBI, GDNF, PPP1R1B, IFITM1, ZBTB16,
NR1D1, KIT, TNFAIP3, PTGIS, PPL, CIDEB, RASGRF1, AP1G1, MYLK, NFIL3, LAMB3, MIR375, NCOA2, PKLR, P4HB, IL6ST, FGFR3, NUSAP1, ATG2B, HTR1A, SCG2, EIF2B4, PTPRR, S100B, PSMA1,
MYO1B, SHCBP1, TOB1, ACSL5, GSTA4, MYD88, PDYN, PTP4A1, RARA, PSMB3, SERPINA3, HSD17B3, LUM, PDZK1, NINJ1, ISG20, JAK1, DNAJB4, ASIC1, TRIM28, EVL, CD163, GRIN3B, TAF6, IGF2R,
SMAD1, TFDP1, RET, GRIA2, SRSF1, PGF, ELOVL5, DNAJA1, ACACA, CPM, TBX21, ASIC2, LY6D, EFEMP2, SMPD3, MCAM, CYP27B1, TRPC6, FOXA2, MAL, PSRC1, NUCB2, SRD5A1, CDT1, IL4R,
ANGPT1, COMT, SLC11A2, SEMA4B, SPSB3, HPRT1, CHRM3, SLC22A5, MAPKAPK2, CSNK2A1, POSTN, INSIG2, ADD3, MAP7, ARL4C, SLBP, COLEC12, NCALD, KLF13, COL5A1, HTRA1, SCD5, RASA4, SEMA3F, PNP,
KRT17, FADS2, ZFP36L1, S100A4, EPAS1, PTMA, S100G, FMO3, NUCKS1, RGS10, ENDOD1, NDUFA5, CAPNS1, STXBP1, TPP2, SMAD2, AFP, TSHB, ENPP2, ALAS2, COL11A1, NCAM1, MAP2K3, CXCL14, BTG1,
HES1, SLC1A2, SLK, DRD5, ARHGAP29, GNB2, CTPS1, MBNL1, CLTB, MYOF, CHEK2
